phagophore
Arabidopsis thaliana, Gene Ontology annotations

A disk-like structure that expands, rounds up into a cup-shaped structure, and eventually closes around its cargo (for example cytoplasmic components) to become an autophagosome or Cvt vesicle.

Identifier: GO:0061908
Parent terms: is a cellular anatomical structure; part of cytoplasm
Aspect: cellular component
Evidence codes: IBA biological aspect of ancestor; IDA direct assay; IEA electronic annotation; IPI physical interaction

Genes annotated directly (6):
- APG5 (autophagy protein Apg5 family): is active in, IBA
- APG8A (Ubiquitin-like superfamily protein): located in, IPI with AT1G17780 PMID:29313416
- AT1G17780 (uncharacterized protein): located in, IPI with APG8A PMID:29313416
- AT2G41160 (Ubiquitin-associated (UBA) protein): located in, IDA PMID:29313416; IEA
- AT3G56740 (Ubiquitin-associated (UBA) protein): located in, IDA PMID:29313416; IEA
- ATG2: is active in, IBA
